Organism: Homo sapiens
Source: Harmonizome dataset GO Biological Process Annotations 2025
Set type: biological process
Association: gene-biological process associations from curated gene annotations
Measurement: association by literature curation

Genes (11):
IMMP2L, AFG3L2, OMA1, ATP23, YME1L1, PMPCB, IMMP1L, STOML2, PMPCA, MIPEP, SPG7

Gene list: mitochondrial protein processing
The peptide cleavage of mitochondrial proteins, including cleavage contributing to their import. (Gene Ontology, GO_0034982)
Link: http://amigo.geneontology.org/amigo/term/GO:0034982
